GO term: D-ribulose-phosphate 3-epimerase activity
Species: Gallus gallus
Database: Gene Ontology annotations
Description: Catalysis of the reaction: D-ribulose 5-phosphate = D-xylulose 5-phosphate.
Identifier: GO:0004750
Parent terms: is a racemase and epimerase activity, acting on carbohydrates and derivatives
Aspect: molecular function
Evidence codes: IEA electronic annotation

Genes annotated directly (1):
- RPEL1 (ribulose-5-phosphate-3-epimerase like 1): enables, IEA
